# cellular response to osmotic stress (GO:0071470)

Organism: Rattus norvegicus
Source: miEAA, GO Annotations indirect mature

microRNAs (2):
rno-miR-133a-3p, rno-miR-133b-3p
